multiple myeloma
Mus musculus, Rat Genome Database disease ontology annotations

A myeloid neoplasm that is located in the plasma cells in bone marrow.

Identifier: DOID:9538
Synonyms: Kahler disease; multiple myelomas; myeloma; myelomatosis; plasma cell myeloma; plasma cell myelomas
Parent terms: is a lymphoproliferative syndrome; is a myeloid neoplasm; is a vascular hemostatic disease; is a plasma cell neoplasm; is a Paraproteinemias
Child terms with annotated genes: plasma cell leukemia (2)
Evidence codes: IAGP association of genotype and phenotype; IMP mutant phenotype; ISO sequence orthology

Genes annotated directly (132):
- Abcg2 (ATP binding cassette subfamily G member 2 (Junior blood group)): treatment, ISO PMID:16917002; ISO PMID:26314844
- Ace (angiotensin I converting enzyme): ISO PMID:22345095
- Alb (albumin): disease progression, ISO PMID:17096887
- Alkbh5 (alkB homolog 5, RNA demethylase): ISO from CTD PMID:35038059
- Apoe (apolipoprotein E): treatment, ISO PMID:22348216
- B2m (beta-2 microglobulin): ISO from ClinVar PMID:26619011; ISO PMID:32856850
- Bcl2 (B cell leukemia/lymphoma 2): ISO from CTD PMID:12429644
- Bcl2l1 (BCL2-like 1): IMP PMID:14656874; ISO from CTD PMID:12429644
- Bcl2l10 (Bcl2-like 10): ISO PMID:27455953
- Bnip3 (BCL2/adenovirus E1B interacting protein 3): ISO from CTD PMID:18172295
- Braf (B-Raf proto-oncogene, serine/threonine kinase): ISO from ClinVar PMID:12068308
- Btg1 (BTG anti-proliferation factor 1): ISO from CTD PMID:16918137
- Cbl (Cbl proto-oncogene): ISO PMID:23948411
- Cbx7 (chromobox 7): ISO from CTD PMID:23955597 | susceptibility, ISO PMID:23955597
- Ccl2 (C-C motif chemokine ligand 2): ISO from CTD PMID:16918137
- Ccn1 (cellular communication network factor 1): exacerbates, ISO PMID:25061178; ISO PMID:28035364
- Ccnd1 (cyclin D1): ISO from OMIM; ISO PMID:15755896; ISO from CTD PMID:23502783 | susceptibility, ISO PMID:23502783
- Ccnd2 (cyclin D2): ISO PMID:15755896
- Ccnd3 (cyclin D3): ISO PMID:15755896
- Cd40 (CD40 antigen): treatment, ISO PMID:10866315
- Cd40lg (CD40 ligand): disease progression, ISO PMID:27243341 | treatment, IMP PMID:15565183; ISO PMID:22403003
- Cd46 (CD46 antigen, complement regulatory protein): ISO PMID:16728275
- Cd86 (CD86 antigen): ISO from CTD PMID:16611307 | severity, ISO PMID:22705596
- Cdk4 (cyclin dependent kinase 4): ISO from ClinVar PMID:11756559
- Cdkn2a (cyclin dependent kinase inhibitor 2A): ISO from CTD PMID:16008847 | disease progression, ISO PMID:12681979
- Cfhr1 (complement factor H-related 1): treatment, ISO PMID:22348216
- Chek2 (checkpoint kinase 2): ISO from ClinVar PMID:15492928
- Chi3l1 (chitinase 3 like 1): severity, ISO PMID:16930142
- Crbn (cereblon): ISO from CTD PMID:26186254
- Crebbp (CREB binding protein): ISO from ClinVar PMID:28492532
- Csf2 (colony stimulating factor 2 (granulocyte-macrophage)): ISO from CTD PMID:7540856
- Csf3 (colony stimulating factor 3 (granulocyte)): ISO from CTD PMID:7534716
- Ctla4 (cytotoxic T-lymphocyte-associated protein 4): susceptibility, ISO PMID:11167807
- Cyp1a1 (cytochrome P450, family 1, subfamily a, polypeptide 1): susceptibility, ISO PMID:18285692
- Cyp2c38 (cytochrome P450, family 2, subfamily c, polypeptide 38): treatment, ISO PMID:17666363
- Cyp2c66 (cytochrome P450, family 2, subfamily c, polypeptide 66): treatment, ISO PMID:17666363
- Dsg2 (desmoglein 2): disease progression, ISO PMID:34245117
- Eng (endoglin): severity, ISO PMID:23576184
- Ephx1 (epoxide hydrolase 1, microsomal): ISO from CTD PMID:16949155 | susceptibility, ISO PMID:16949155
- Ercc1 (excision repair cross-complementing rodent repair deficiency, complementation group 1): treatment, ISO PMID:21435719
- Ercc2 (excision repair cross-complementing rodent repair deficiency, complementation group 2): disease progression, ISO PMID:22183071 | sexual dimorphism, ISO PMID:17131345
- Fasl (Fas ligand): disease progression, ISO PMID:16321857
- Fcgr3 (Fc receptor, IgG, low affinity III): disease progression, ISO PMID:25850245 | susceptibility, ISO PMID:17315188
- Fgfr3 (fibroblast growth factor receptor 3): ISO from ClinVar PMID:10053006; ISO from CTD PMID:21936542
- Fgg (fibrinogen gamma chain): treatment, ISO PMID:22348216
- Flt3l (FMS-like tyrosine kinase 3 ligand): disease progression, ISO PMID:26521986
- Fto (FTO alpha-ketoglutarate dependent dioxygenase): ISO PMID:34274946
- Gpx1 (glutathione peroxidase 1): ISO PMID:8599825
- Gpx3 (glutathione peroxidase 3): disease progression, ISO PMID:23699600
- Gstm1 (glutathione S-transferase, mu 1): severity, ISO PMID:17653713
- Gstp1 (glutathione S-transferase, pi 1): disease progression, ISO PMID:23953887 | treatment, ISO PMID:17512053
- Gstt1 (glutathione S-transferase, theta 1): ISO from CTD PMID:16949155 | susceptibility, ISO PMID:15136237
- H19 (H19, imprinted maternally expressed transcript): severity, ISO PMID:29470951
- H2-Q1 (histocompatibility 2, Q region locus 1): ISO from CTD PMID:17283154
- Hfe (homeostatic iron regulator): susceptibility, ISO PMID:10383894
- Hk1 (hexokinase 1): ISO PMID:19996089
- Hras (Hras proto-oncogene, GTPase): ISO from ClinVar PMID:16329078
- Hspb1 (heat shock protein family B (small) member 1): ISO from CTD PMID:12855565
- Icam1 (intercellular adhesion molecule 1): ISO PMID:7686390 | treatment, ISO PMID:7834632
- Ifna2 (interferon alpha 2): ISO from CTD PMID:3597002
- Igf2r (insulin-like growth factor 2 receptor): ISO PMID:29940770
- Il10 (interleukin 10): ISO PMID:11307152 | disease progression, ISO PMID:11022130
- Il1a (interleukin 1 alpha): IMP PMID:1777241; ISO PMID:17926179; ISO PMID:25469832
- Il1b (interleukin 1 beta): ISO PMID:17926179
- Il1rn (interleukin 1 receptor antagonist): ISO PMID:17926179
- Il4ra (interleukin 4 receptor, alpha): susceptibility, ISO PMID:17315188
- Il6 (interleukin 6): ISO from CTD PMID:12855565
- Irf4 (interferon regulatory factor 4): ISO PMID:10557056; ISO from CTD PMID:18568025 | disease progression, ISO PMID:17690696 | treatment, ISO PMID:21707574
- Irf8 (interferon regulatory factor 8): ISO PMID:23114132
- Kras (Kras proto-oncogene, GTPase): ISO from ClinVar PMID:15696205; ISO PMID:16321859
- Lig4 (ligase IV, DNA, ATP-dependent): ISO from CTD; ISO from OMIM; ISO from ClinVar PMID:11779494; 1 more
- Lrrc56 (leucine rich repeat containing 56): ISO from ClinVar PMID:11150980
- Maf (MAF bZIP transcription factor): IAGP from MouseDO
- Mcl1 (myeloid cell leukemia sequence 1): ISO from CTD PMID:12429644
- Mefv (Mediterranean fever): susceptibility, ISO PMID:25202401
- Met (met proto-oncogene, receptor tyrosine kinase): ISO PMID:11830493
- Mettl14 (methyltransferase 14, N6-adenosine-methyltransferase subunit): ISO from CTD PMID:35038059
- Mettl3 (methyltransferase 3, N6-adenosine-methyltransferase complex catalytic subunit): ISO from CTD PMID:35038059
- Mir155 (microRNA 155): ISO PMID:28446295 | disease progression, ISO PMID:25497370
- Mir17 (microRNA 17): disease progression, ISO PMID:23718138
- Mir19a (microRNA 19a): ISO from CTD PMID:29687521
- Mir27a (microRNA 27a): ISO from CTD PMID:35038059
- Mir320 (microRNA 320): ameliorates, ISO PMID:27086852
- Mir92-1 (microRNA 92-1): ISO from CTD PMID:29687521
- Mthfr (methylenetetrahydrofolate reductase): ISO PMID:24839819
- Mtr (5-methyltetrahydrofolate-homocysteine methyltransferase): susceptibility, ISO PMID:17655928
- Mtrr (5-methyltetrahydrofolate-homocysteine methyltransferase reductase): susceptibility, ISO PMID:17655928
- Muc1 (mucin 1, transmembrane): ISO from CTD PMID:9949172
- Nfkbia (nuclear factor of kappa light polypeptide gene enhancer in B cells inhibitor, alpha): ISO PMID:12377412; ISO PMID:16540234
- Nono (non-POU-domain-containing, octamer binding protein): exacerbates, ISO PMID:32410217
- Notch2 (notch 2): ISO PMID:14726396
- Nox1 (NADPH oxidase 1): ISO PMID:32856850
- Nqo1 (NAD(P)H dehydrogenase, quinone 1): ISO from CTD PMID:16949155; ISO PMID:18156703
- Nras (Nras proto-oncogene, GTPase): treatment, ISO PMID:24335104
- Nuak1 (NUAK family, SNF1-like kinase, 1): ISO from CTD PMID:26873845
- Parp1 (poly (ADP-ribose) polymerase family, member 1): ISO from CTD PMID:21917757
- Pf4 (platelet factor 4): ameliorates, ISO PMID:21693026
- Pml (promyelocytic leukemia): severity, ISO PMID:22906876
- Polr1g (RNA polymerase I subunit G): sexual dimorphism, ISO PMID:17131345
- Pon1 (paraoxonase 1): severity, ISO PMID:25520116 | susceptibility, ISO PMID:15136237 | treatment, ISO PMID:22348216
- Pramex1 (PRAME like, X-linked 1): ISO from CTD PMID:16179254 | severity, ISO PMID:24791872
- Prmt5 (protein arginine N-methyltransferase 5): ISO from CTD PMID:29158558
- Psors1c2 (psoriasis susceptibility 1 candidate 2 (human)): ISO from CTD PMID:23955597
- Pthlh (parathyroid hormone-like peptide): ISO from CTD PMID:11054717
- Ranbp2 (RAN binding protein 2): ISO PMID:19171422
- Rbbp8 (retinoblastoma binding protein 8, endonuclease): exacerbates, ISO PMID:30622325
- Rbp1 (retinol binding protein 1, cellular): disease progression, ISO PMID:23699600
- Recql4 (RecQ protein-like 4): ISO from ClinVar PMID:28492532
- Robo1 (roundabout guidance receptor 1): ameliorates, ISO PMID:34268498
- Runx1 (runt related transcription factor 1): ISO PMID:12560229
- Sod2 (superoxide dismutase 2, mitochondrial): ISO from CTD PMID:15908783; ISO PMID:15908783
- Sparc (secreted acidic cysteine rich glycoprotein): ISO from CTD PMID:18172295 | disease progression, ISO PMID:23699600
- Spp1 (secreted phosphoprotein 1): ISO PMID:16208410
- Tert (telomerase reverse transcriptase): ISO PMID:11237381
- Tfrc (transferrin receptor): treatment, ISO PMID:21654517
- Tgfb1 (transforming growth factor, beta 1): ISO PMID:22560388 | disease progression, ISO PMID:23699600
- Tnf (tumor necrosis factor): treatment, ISO PMID:12200397
- Tnfrsf10b (tumor necrosis factor receptor superfamily, member 10b): treatment, ISO PMID:16531263
- Tnfrsf13b (tumor necrosis factor receptor superfamily, member 13b): ISO from CTD PMID:23955597
- Tnfrsf17 (tumor necrosis factor receptor superfamily, member 17): ISO PMID:15692072
- Tnfsf8 (tumor necrosis factor (ligand) superfamily, member 8): ISO from CTD PMID:9058727
- Trp53 (transformation related protein 53): ISO from ClinVar PMID:10411893 | disease progression, ISO PMID:22261445; ISO PMID:24611901 | treatment, ISO PMID:12745272
- Tyms (thymidylate synthase): treatment, ISO PMID:17512053
- Ulk4 (unc-51-like kinase 4): ISO from CTD PMID:22120009
- Vegfa (vascular endothelial growth factor A): susceptibility, ISO PMID:24687381
- Xdh (xanthine dehydrogenase): ISO PMID:32856850
- Xpo5 (exportin 5): severity, ISO PMID:22539802
- Xrcc3 (X-ray repair complementing 3): disease progression, ISO PMID:17131345
- Xrcc4 (X-ray repair complementing 4): susceptibility, ISO PMID:17901044
- Xrcc5 (X-ray repair complementing 5): susceptibility, ISO PMID:17901044
- Ythdf1 (YTH N6-methyladenosine RNA binding protein 1): ISO from CTD PMID:35038059
- Yy1 (YY1 transcription factor): ISO from CTD PMID:35038059

Genes annotated directly: ISO from ClinVar (35):
Arid4a Atm Aurka Bap1 Bard1 Bcorl1 Cdkn2c Dis3 Dnmt3a Eif1ax Erf Fat1 Flt3 H1f4 H2ac8 H3c1 Hdac4 Il7r Kdm5c Kmt2c Lats1 Mga Mst1r Ncor2 Nf1
Pik3r2 Rxra Samhd1 Sgk1 Sh2b3 Tas2r103 Tcf3 Tet2 Tet3 Yap1

Shown not to apply (11):
- Cyp2c38 : no association, ISO PMID:20684753
- Cyp2c66 : no association, ISO PMID:20684753
- Cyp2d22 (cytochrome P450, family 2, subfamily d, polypeptide 22): no association, ISO PMID:20684753
- Ephx1 : no association, ISO PMID:19736056; ISO PMID:24521996
- Gstm1 : no association, ISO PMID:15136237
- Gstp1 : no association, ISO PMID:18061666
- Gstt1 : no association, ISO PMID:12624497
- Il1rn : no association, ISO PMID:10848780
- Nqo1 : no association, ISO PMID:18061666
- Tnf : no association, ISO PMID:12815949
- Tyms : no association, ISO PMID:17655928
